GO term: intermediate filament
Species: Canis lupus familiaris
Database: Gene Ontology annotations
Description: A cytoskeletal structure that forms a distinct elongated structure, characteristically 10 nm in diameter, that occurs in the cytoplasm of eukaryotic cells. Intermediate filaments form a fibrous system, composed of chemically heterogeneous subunits and involved in mechanically integrating the various components of the cytoplasmic space. Intermediate filaments may be divided into five chemically distinct classes: Type I, acidic keratins; Type II, basic keratins; Type III, including desmin, vimentin and others; Type IV, neurofilaments and related filaments; and Type V, lamins.
Identifier: GO:0005882
Parent terms: is a polymeric cytoskeletal fiber; part of intermediate filament cytoskeleton
Child terms with annotated genes: lamin filament (3); neurofilament (4); keratin filament (74); type III intermediate filament (1)
Aspect: cellular component
Evidence codes: IBA biological aspect of ancestor; IEA electronic annotation

Genes annotated directly (4):
- DSP (desmoplakin): colocalizes with, IBA; IEA | located in, IEA
- DES (desmin): colocalizes with, IEA | is active in, IBA | located in, IEA
- KRT75 (keratin 75): part of, IEA
- BBLN (bublin coiled coil protein): colocalizes with, IEA

Genes annotated directly: located in, IEA (8):
BFSP1 VIM PRPH MNS1 SYNC GJA1 PPL SLC1A4

Genes annotated directly: is active in, IBA | located in, IEA (9):
NES, LOC607206, NEFM, NEFL, A0A8I3PND8, INA, BFSP2, GFAP, SYNM

Genes annotated directly: colocalizes with, IBA | located in, IEA (4):
- MACF1 (microtubule actin crosslinking factor 1)
- PLEC (plectin)
- DST (dystonin)
- EVPL (envoplakin)

Further genes annotated to more specific terms (78):
- A0A8I3ML75
- A0A8I3NRL9
- A0A8I3P5Z6
- A0A8I3PBH5
- A0A8I3PEZ2
- A0A8I3PFC9
- A0A8I3PGS2
- A0A8I3S008
- A0A8I3S291
- FBF1 (Fas binding factor 1)
- GPER1 (G protein-coupled estrogen receptor 1)
- KRT1 (keratin 1)
- KRT10 (keratin 10)
- KRT12 (keratin 12)
- KRT127 (keratin 127)
- KRT14 (keratin 14)
- KRT18 (keratin 18)
- KRT2 (keratin 2)
- KRT20 (keratin 20)
- KRT23 (keratin 23)
- KRT24 (keratin 24)
- KRT25 (keratin 25)
- KRT26 (keratin 26)
- KRT27 (keratin 27)
- KRT28 (keratin 28)
- KRT3 (keratin 3)
- KRT31 (keratin 31)
- KRT32 (keratin 32)
- KRT33B (keratin 33B)
- KRT34 (keratin 34)
- KRT35 (keratin 35)
- KRT37 (keratin 37)
- KRT38 (keratin 38)
- KRT39 (keratin 39)
- KRT40 (keratin 40)
- KRT41 (keratin 41)
- KRT72 (keratin 72)
- KRT73 (keratin 73)
- KRT74 (keratin 74)
- KRT76 (keratin 76)
- KRT77 (keratin 77)
- KRT78 (keratin 78)
- KRT80 (keratin 80)
- KRT81 (keratin 81)
- KRT82 (keratin 82)
- KRT83 (keratin 83)
- KRT84 (keratin 84)
- KRT85 (keratin 85)
- KRT86 (keratin 86)
- KRT88 (keratin 88)
- KRT9 (keratin 9)
- KRTAP11-1 (keratin associated protein 11-1)
- KRTAP13-3
- KRTAP24-1 (keratin associated protein 24-1)
- KRTAP25-1 (keratin associated protein 25-1)
- KRTAP27-1 (keratin associated protein 27-1)
- KRTAP3-1 (keratin associated protein 3-1)
- LDLRAP1 (low density lipoprotein receptor adaptor protein 1)
- LMNA (lamin A/C)
- LMNB1 (lamin B1)
- LMNTD2 (lamin tail domain containing 2)
- LOC100683250 (keratin, type II cytoskeletal 3-like)
- LOC100685322 (keratin-associated protein 2-3-like)
- LOC100685403 (keratin-associated protein 2-3-like)
- LOC100686187 (keratin-associated protein 13-1-like)
- LOC100686265 (keratin-associated protein 13-1-like)
- LOC100686522 (keratin-associated protein 14-like)
- LOC100855866 (keratin-associated protein 12-1-like)
- LOC102151268 (keratin-associated protein 1-3-like)
- LOC102151404 (keratin, high-sulfur matrix protein, B2A-like)
- LOC102151604 (keratin-associated protein 9-3-like)
- LOC102151831 (keratin-associated protein 3-3)
- LOC102157302 (keratin-associated protein 2-3-like)
- LOC119873184 (keratin-associated protein 9-3-like)
- LOC610875 (keratin-associated protein 10-8)
- NEFH (neurofilament heavy chain)
- SACK1H (scaffolding CK1 anchoring protein H)
- TCHP (trichoplein keratin filament binding)
